Organism: Schizosaccharomyces pombe
Source: PomBase single-locus phenotype annotations

Genes whose perturbation gives this phenotype (30):
- alp14 (microtubule polymerase alp14): alp14-1270 (unknown, Not assayed or wild type, microscopy) PMID:11432827
- alp16 (gamma tubulin complex GCP6 subunit Alp16): alp16+ (wild_type, Overexpression, microscopy) PMID:12134075
- alp4 (gamma tubulin complex GCP2 subunit Alp4): alp4-1891 (unknown, Not assayed or wild type, microscopy) PMID:11080156
- alp7 (kinetochore-associated protein Alp7): alp7-5A-a (amino_acid_mutation, Not assayed or wild type, microscopy) PMID:24790093; alp7+ (wild_type, Overexpression, cell growth assay) PMID:17579515
- ani1 (FKBP-type peptidyl-prolyl cis-trans isomerase): ani1+ (wild_type, Overexpression, microscopy) PMID:15797925
- ark1 (aurora kinase): ark1delta (deletion, microscopy) PMID:11792803
- brr6 (nuclear envelope protein Brr6/Brl1): brr6.ts8 (amino_acid_mutation, Not assayed or wild type, microscopy) PMID:22042620; brr6+ (wild_type, Knockdown, microscopy) PMID:22042620; brr6-ds1 (amino_acid_mutation, Not assayed or wild type, microscopy) PMID:22042620
- cdc31 (centrin): cdc31delta (deletion, cell growth assay) PMID:12857865
- csi1 (protein Csi1): csi1delta (deletion, microscopy) PMID:25253718
- csi2 (protein Csi2): csi2delta (deletion, microscopy) PMID:25253718
- cut11 (spindle pole body docking protein Cut11): cut11-2 (amino_acid_mutation, Not assayed or wild type, microscopy) PMID:9763447
- cut12 (protein Cut12): cut12+ (wild_type, Knockdown, microscopy) PMID:9531532; cut12delta (deletion, cell growth assay) PMID:9531532; cut12-2 (unknown, Not assayed or wild type, microscopy) PMID:9531532
- cut7 (kinesin-5 family plus-end directed microtubule motor, bimC subfamily Cut7): cut7-24 (amino_acid_mutation, Not assayed or wild type, microscopy) PMID:19686686; cut7-24 (amino_acid_mutation, Not assayed or wild type, microscopy) PMID:23973085; cut7-24 (amino_acid_mutation, Not assayed or wild type, microscopy) PMID:25253718; 5 more
- fin1 (NIMA-like serine/threonine protein kinase Fin1): fin1+ (wild_type, Overexpression, microscopy) PMID:15797925; fin1+ (wild_type, Overexpression, microscopy) PMID:12065422; fin1delta (deletion, microscopy) PMID:12065422; 2 more
- hhp1 (serine/threonine protein kinase (CK1 family) Hhp1): hhp1delta (deletion, microscopy) PMID:35286199
- klp2 (kinesin-14 family minus-end directed microtubule motor Klp2): klp2+ (wild_type, Overexpression, microscopy) PMID:29167352
- kms2 (protein Kms2): kms2+ (wild_type, Knockdown, microscopy) PMID:24963130
- mal3 (microtubule-binding protein Mal3): mal3(1-241) (partial_amino_acid_deletion, Overexpression, microscopy) PMID:32441227; mal3-Q89R (amino_acid_mutation, Overexpression, microscopy) PMID:22134091; mal3-Q89R (amino_acid_mutation, Overexpression, microscopy) PMID:32441227; 1 more
- moe1 (translation initiation factor eIF3d): moe1delta (deletion, cell growth assay) PMID:11102508
- mra1 (18S rRNA pseudouridine methyltransferase Mra1): mra1+ (wild_type, Overexpression, microscopy) PMID:15797925
- mzt1: mzt1+ (wild_type, Knockdown, microscopy) PMID:24006493
- pcp1 (gamma tubulin complex linker, pericentrin/kendrin Pcp1): pcp1-AID (fusion_or_chimera, Knockdown, microscopy) PMID:37783794
- pcr1 (DNA-binding transcription factor Pcr1): pcr1+ (wild_type, Overexpression, microscopy) PMID:15797925
- peg1 (CLASP family microtubule-associated protein): cls1-36 (unknown, Not assayed or wild type, microscopy) PMID:18061564
- pkl1 (kinesin-14 family minus-end directed microtubule motor Pkl1): pkl1+ (wild_type, Overexpression, microscopy) PMID:28513584; pkl1+ (wild_type, Overexpression, microscopy) PMID:29167352
- plo1 (Polo kinase Plo1): plo1-as8 (amino_acid_mutation, Not assayed or wild type, microscopy) PMID:23222840; plo1-D181N (amino_acid_mutation, Overexpression, microscopy) PMID:12615979; plo1-T197V (amino_acid_mutation, Overexpression, microscopy) PMID:12615979; 9 more
- ppc89 (protein Ppc89): ppc89+ (wild_type, Knockdown, cell growth assay) PMID:16775007
- rsp1 (random septum position protein, DNAJ domain protein Rsp1): rsp1+ (wild_type, Overexpression, microscopy) PMID:15797925
- ucp3 (GTPase-activating protein Ucp3): ucp3+ (wild_type, Overexpression, microscopy) PMID:15797925
- wip1 (CENP-W family protein Wip1): wip1delta (deletion, microscopy) PMID:21270388

Phenotype: monopolar mitotic spindle
A physical cellular phenotype in which the mitotic spindle forms with microtubules emanating from only one pole.
Identifier: FYPO:0000276
Synonyms: fan-shaped mitotic spindle; monopolar mitotic spindle during vegetative growth; monopolar spindle during mitosis; monopolar spindle during mitotic cell cycle; spindle defects, monopolar mitotic spindle; spindle defects, monopolar spindle
Parent terms: is a abnormal mitotic spindle
Child terms with annotated genes: monopolar mitotic spindle nucleated from old spindle pole body (3); transient monopolar mitotic spindle (2)
